GOBP_CYTOKINE_MEDIATED_SIGNALING_PATHWAY
Homo sapiens, MSigDB 2026.2.Hs, GO biological process

cytokine-mediated signaling pathway

Exact source: GO:0019221

Members (543):
ACKR1, ACKR2, ACKR3, ACKR4, ACKR5, ACTN4, ADAM10, ADAM17, ADIPOQ, ADIPOR1, ADIPOR2, AGPAT1, AGPAT2, AIM2, AKT1, ANXA4, APOA1, APPL1, APPL2, ARG1, ARRB2, AXL, AZI2, BBS2, BBS4,
BIRC2, BIRC3, BIRC7, BIRC8, C1QTNF4, CACTIN, CARD14, CARD16, CARD8, CASP1, CASP4, CASP8, CBL, CCDC3, CCL1, CCL11, CCL13, CCL14, CCL15, CCL16, CCL18, CCL19, CCL2, CCL21, CCL22,
CCL23, CCL24, CCL25, CCL26, CCL3, CCL3L3, CCL4, CCL4L2, CCL5, CCL7, CCL8, CCR1, CCR10, CCR2, CCR3, CCR4, CCR5, CCR6, CCR7, CCR8, CCR9, CCRL2, CD24, CD300LF, CD4,
CD40, CD44, CD70, CD74, CD83, CDC37, CDK5R1, CEACAM1, CEBPA, CHUK, CIB1, CIITA, CISH, CLCF1, CMKLR1, CNOT7, CNTF, CNTFR, COMMD7, CPNE1, CR2, CRLF1, CRLF2, CSF1, CSF1R,
CSF2, CSF2RA, CSF2RB, CSF3, CSF3R, CSNK2B, CTF1, CTR9, CTSG, CX3CL1, CX3CR1, CXCL10, CXCL11, CXCL12, CXCL13, CXCL17, CXCL6, CXCL8, CXCL9, CXCR1, CXCR2, CXCR3, CXCR4, CXCR5, CXCR6,
CYLD, DAB2IP, DCST1, DICER1, DNAJA3, DUOX1, DUOX2, EBI3, EDA, EDA2R, EDAR, EDN1, EDN2, EGR1, EIF4E2, EIF5A, ENTREP1, EPO, EPOR, EREG, EZR, F2RL1, F3, FADD, FAS,
FCER1G, FER, FLT3, FOXC1, FOXO3, FZD4, GAS6, GFI1, GH1, GHR, GIGYF2, GNAI1, GPR17, GPR25, GPR35, GPR75, GPS2, GREM2, GSTP1, H2BC11, HAX1, HCK, HCLS1, HDAC4, HIF1A,
HIPK1, HSPA1A, HSPA1B, IFI27, IFITM1, IFITM2, IFITM3, IFNA1, IFNA10, IFNA14, IFNA16, IFNA17, IFNA2, IFNA21, IFNA4, IFNA5, IFNA6, IFNA7, IFNA8, IFNAR1, IFNAR2, IFNB1, IFNE, IFNG, IFNGR1,
IFNGR2, IFNK, IFNL1, IFNL2, IFNL3, IFNL4, IFNLR1, IFNW1, IKBKB, IKBKE, IL10, IL10RA, IL10RB, IL11, IL11RA, IL12A, IL12B, IL12RB1, IL12RB2, IL13, IL13RA1, IL13RA2, IL15, IL15RA, IL16,
IL17A, IL17B, IL17F, IL17RA, IL17RB, IL17RC, IL17RD, IL17RE, IL17REL, IL18, IL18R1, IL18RAP, IL19, IL1A, IL1B, IL1R1, IL1R2, IL1RAP, IL1RAPL2, IL1RN, IL2, IL20, IL20RA, IL20RB, IL21R,
IL22RA1, IL22RA2, IL23A, IL23R, IL25, IL27, IL27RA, IL2RA, IL2RB, IL2RG, IL3, IL31, IL31RA, IL33, IL33R, IL34, IL36A, IL36B, IL36G, IL36R, IL36RN, IL37, IL38, IL3RA, IL4,
IL4R, IL5, IL5RA, IL6, IL6R, IL6ST, IL7, IL7R, IL9, IL9R, ILK, INHBA, IRAK1, IRAK2, IRAK3, IRAK4, IRF1, IRF3, IRF5, IRF7, IRGM, IRS1, ISG15, JAGN1, JAK1,
JAK2, JAK3, KIT, KRAS, LAPTM5, LEP, LEPR, LIFR, LILRA1, LILRA2, LILRA3, LILRA4, LILRA5, LILRA6, LILRB1, LILRB2, LILRB3, LILRB4, LILRB5, LIMS1, LRP8, LYN, MAP3K7, MAPK1, MAPK3,
MAPKAPK2, MAS1, MAVS, METTL3, MIB2, MIR101-1, MIR1246, MIR125A, MIR125B1, MIR130A, MIR135A1, MIR146A, MIR152, MIR20A, MIR21, MIR24-1, MIR26A1, MIR27A, MIR27B, MIR29B1, MIR34A, MIR520C, MIR98, MIR99A, MIRLET7A1,
MIRLET7C, MIRLET7E, MKKS, MMP12, MMP8, MPL, MRGPRX1, MRGPRX2, MST1R, MUL1, MX1, MYD88, NAIP, NFKB1, NFKBIA, NFKBIZ, NLRC5, NLRP2B, NLRP6, NOL3, NOTCH1, NR1H2, NR1H3, NR1H4, NR2C2,
NRDC, NSMAF, NUMBL, OAS1, OAS2, OAS3, OASL, OSM, OSMR, OTOP1, OTUD4, OTULIN, OXSR1, P3R3URF, P4HB, PADI2, PALM3, PARP14, PARP9, PDGFB, PELI3, PF4, PIK3CA, PIK3R1, PLCB1,
PLP2, PLVAP, PPARG, PPP2CB, PRKAA2, PRKACA, PRKN, PRL, PRLR, PTK2B, PTPN1, PTPN11, PTPN2, PTPN6, PTPRC, PTPRJ, PXDN, PYCARD, PYDC1, PYDC2, RAF1, RBM15, RBM47, RELA, RFFL,
RHEX, RIPK1, RNF113A, RNF185, RNF220, ROBO1, RPS6KA4, RPS6KA5, RRAGA, SAMHD1, SH2B3, SHARPIN, SIGIRR, SIN3A, SIRT1, SLC1A1, SLIT2, SLIT3, SMAD4, SMIM30, SOCS1, SOCS2, SOCS3, SOCS4, SOCS5,
SORL1, SOS1, SP100, SPATA2, SPHK1, SPI1, SPPL2A, SPPL2B, SRC, SRSF1, ST18, STAP1, STAT1, STAT2, STAT3, STAT4, STAT5A, STAT5B, STAT6, STING1, STK39, SYK, TANK, TAX1BP1, TBK1,
TBKBP1, TFF2, THPO, TICAM2, TIFA, TMC8, TMSB4X, TNF, TNFAIP3, TNFRSF11A, TNFRSF13C, TNFRSF14, TNFRSF17, TNFRSF18, TNFRSF19, TNFRSF1A, TNFRSF1B, TNFRSF25, TNFRSF4, TNFSF11, TNFSF13B, TNFSF18, TNIP2, TOLLIP, TP53,
TRADD, TRAF1, TRAF2, TRAF3, TRAF3IP2, TRAF5, TRAF6, TRAIP, TREM2, TRIM27, TRIM32, TRIM41, TRIM44, TRIM56, TRIM6, TRIM65, TSLP, TTC1, TTLL12, TXK, TXNDC17, TYK2, UBE2K, UGCG, ULK1,
USP18, USP25, USP27X, USP29, USP7, VRK2, WBP1L, WNK1, WNT5A, XCL1, XCL2, XCR1, XIAP, YAP1, YTHDF2, YTHDF3, ZBP1, ZNF675
